# protein targeting to vacuole

Organism: Schizosaccharomyces pombe
Source: Gene Ontology annotations
Aspect: biological process
Evidence codes: IBA biological aspect of ancestor; IEA electronic annotation

The process of directing proteins towards the vacuole, usually using signals contained within the protein.

Genes annotated directly (3):
- aut12 (autophagy associated protein Aut12): involved in, IEA; IBA
- vps8 (WD repeat-containing protein Vps8): involved in, IEA
- vps41 (HOPS complex subunit Vps41): involved in, IEA

Genes annotated directly: involved in, IBA (7):
- apl5 (AP-3 adaptor complex subunit Apl5)
- vps15 (serine/threonine protein kinase Vps15)
- sst4 (ESCRT 0 complex subunit sst4)
- sec74 (guanyl-nucleotide exchange factor Sec74)
- vps10 (vacuolar protein sorting receptor vps10)
- mvp1 (sorting nexin Mvp1)
- SPOM_SPAC23D3.13C (guanyl-nucleotide exchange factor)

Further genes annotated to more specific terms (10):
- ape2 (aminopeptidase Ape2)
- lap2 (aminopeptidase Lap2)
- nbr1 (protein Nbr1)
- ptr1 (E3 ubiquitin-protein ligase)
- pub1 (HECT-type ubiquitin-protein ligase E3 Pub1)
- pub2 (HECT-type ubiquitin-protein ligase E3 Pub2)
- pub3 (HECT-type ubiquitin-protein ligase Pub3)
- sst2 (AMSH-like ubiquitin-specific protease)
- sst6 (ESCRT I complex subunit Vps23)
- ubc13 (ubiquitin-conjugating enzyme Ubc13)

Identifier: GO:0006623
Synonyms: protein vacuolar targeting; protein-vacuolar targeting; protein-vacuole targeting; vacuolar protein sorting
Parent terms: is a protein targeting; is a intracellular protein transport; is a vacuolar transport; is a protein localization to vacuole; is a establishment of protein localization to vacuole
Child terms with annotated genes: protein targeting to vacuole involved in autophagy (1); cytoplasm to vacuole targeting by the NVT pathway (11)
